Organism: Caenorhabditis elegans
Source: Alliance of Genome Resources disease annotations
Evidence codes: IEA electronic annotation

Associated genes (1):
- Y105C5A.24 (Protein kinase domain-containing protein): implicated via orthology, IEA based on MAP3K7 (Hsa)

Disease: mitral valve insufficiency
Backflow of blood from the LEFT VENTRICLE into the LEFT ATRIUM due to imperfect closure of the MITRAL VALVE. This can lead to mitral valve regurgitation.
Identifier: DOID:11502
Synonyms: congenital insufficiency of mitral valve; congenital mitral insufficiency; congenital mitral malformation; congenital mitral regurgitation; mitral incompetence; mitral insufficiency
Parent terms: is a mitral valve disease
